# MYB3R-4 (AT5G11510)

Organism: Arabidopsis thaliana
Source: AGRIS AtRegNet

Confirmed direct targets, PMID 25533953 (1):
- PAL4 (phenylalanine ammonia-lyase 4)

Unconfirmed direct targets, activated, PMID 17287251 (1):
- SYP111 (syntaxin of plants 111)
